# L-aspartate transmembrane transporter activity

Organism: Gallus gallus
Source: Gene Ontology annotations
Aspect: molecular function
Evidence codes: IBA biological aspect of ancestor; IEA electronic annotation

Enables the transfer of L-aspartate from one side of a membrane to the other. L-aspartate is the anion derived from aspartic acid.

Genes annotated directly (4):
- SLC25A22 (solute carrier family 25 member 22): enables, IBA
- SLC1A4 (solute carrier family 1 member 4): enables, IBA; IEA
- SLC1A1 (solute carrier family 1 member 1): enables, IEA
- SLC25A12 (solute carrier family 25 member 12): enables, IBA

Identifier: GO:0015183
Parent terms: is a acidic amino acid transmembrane transporter activity; is a L-amino acid transmembrane transporter activity; is a C4-dicarboxylate transmembrane transporter activity
Child terms with annotated genes: aspartate:glutamate, proton antiporter activity (1)
